# GOBP_MEIOSIS_I_CELL_CYCLE_PROCESS

Organism: Mus musculus
Source: MSigDB 2026.2.Mm, GO biological process

meiosis I cell cycle process

Members (159):
Rad51c, Stk35, Eme2, Hsf2bp, Mlh1, Hfm1, 4930447C04Rik, Cdc20, Iho1, Pms2, Aurka, Dmrtc2, Zcwpw1, Ago4, Atm, Birc5, Cks2, Sirt7, Fmn2, Syce1, Mus81, Fbxo5, Fancm, Cenpe, Brme1,
Sycp1, Fancd2, Ankle1, Mei4, Zwint, Tex19.1, Pnma5, Mcmdc2, Haspin, Mei1, Trim75, Skp1, Rad51, Prdm9, Ddx4, Spidr, Rec114, Swsap1, Ccne2, Rad51d, Spata22, Tex15, Psmc3ip, Msh5, Wapl,
Shoc1, Cdc25b, Rpl10l, Top6bl, Hormad2, Wee2, Rad54l, Pttg1, Terb1, Sgo2b, Foxj2, Sgo1, Morc2b, Foxj3, Pdik1l, Stag3, Chtf18, Ing2, Ubr2, Syce3, Top2b, Fbxo47, Topbp1, Ube2b, Firrm,
Zscan21, Mov10l1, Mnd1, Redic1, Slc2a8, Brdt, Brca2, Pkmyt1, Hormad1, Piwil2, Siah1a, Spdya, Rad51ap1, Dmrt1, Ccnb2, Slc25a31, Rmi1, Ccne1, Rnf212b, Psmd13, Tdrd9, Ercc4, Dnmt3l, Syce1l, Meiob,
Ubb, Brip1, Msh4, Sycp3, Bag6, Bend2, Rec8, Eif4g3, Cdc25a, Terb2, Mlh3, Rad54b, Cntd1, Ndc80, Plk1, Sun1, Top2a, Ccnb1ip1, Mael, Dmc1, Meikin, Meioc, Zswim7, Sgo2a, Mybl1,
Mapk15, Trip13, 1700028K03Rik, Cenps, Rad21l, Gsk3b, Fignl1, BC005624, Kash5, Btbd18, Cpeb1, Terf1, Spo11, Cenpx, Slx4, Tex12, M1ap, Eme1, Tex11, Majin, Mre11a, Hspa2, Ndc1, Espl1, Ankrd31,
Uchl3, Psma8, Usp17le, Cep63, Rnf212, Cdc25c, Ehmt2, Syde1, Syce2

Exact source: GO:0061982
